lactate:proton symporter activity
Gallus gallus, Gene Ontology annotations

Enables the transfer of a solute or solutes from one side of a membrane to the other according to the reaction: lactate (out) + H+ (out) = lactate (in) + H+ (in).

Identifier: GO:0015650
Synonyms: lactate:hydrogen porter activity; lactate:hydrogen symporter activity; lactate:proton porter activity
Parent terms: is a lactate transmembrane transporter activity; is a solute:proton symporter activity; is a secondary active monocarboxylate transmembrane transporter activity
Aspect: molecular function
Evidence codes: IBA biological aspect of ancestor; IEA electronic annotation; ISS sequence or structural similarity

Genes annotated directly (2):
- A0A8V0ZSH6: enables, IBA; IEA
- SLC16A3 (solute carrier family 16 member 3): enables, ISS; IBA; IEA
